# pharynx

Organism: Drosophila melanogaster
Source: Alliance of Genome Resources curated wild-type expression

Section of the foregut anterior to the esophagus.

Genes expressed here (6):
- alien (alien): (embryonic stage, protein expression) PMID:8817453
- dome (domeless): (embryonic stage 14, in situ reporter) PMID:16277982; (embryonic stage 14, RNA in situ) PMID:16277982
- Gr93a (Gustatory receptor 93a): (adult stage, in situ reporter) PMID:19246397
- mav (maverick): (embryonic stage 12, RNA in situ) PMID:10906462; (embryonic stage 16, RNA in situ) PMID:10906462; 5 more
- Moca-cyp (Moca-cyp): (embryonic stage 14, immunohistochemistry) PMID:12154086; (embryonic stage 17, immunohistochemistry) PMID:12154086; 2 more
- upd1 (unpaired 1): (embryonic stage 14, RNA in situ) PMID:16277982

Further genes annotated to more specific terms (132):
- 14-3-3zeta (14-3-3zeta)
- 18w (18 wheeler)
- amd (alpha methyl dopa-resistant)
- Amph (Amphiphysin)
- anox (anorexia)
- ap (apterous)
- bbg (big bang)
- betaTub56D (beta-Tubulin at 56D)
- boly (borrelly)
- bon (bonus)
- by (blistery)
- caps (capricious)
- CG12869 (uncharacterized protein)
- CG14968 (uncharacterized protein)
- ChAT (Choline acetyltransferase)
- chn (charlatan)
- croc (crocodile)
- D (Dichaete)
- Delta (delta)
- Desi (Desiccate)
- Dfd (Deformed)
- Dg (Dystroglycan)
- dock (dreadlocks)
- dpp (decapentaplegic)
- Drip (drip)
- ds (dachsous)
- dsx-c73A (doublesex cognate 73A)
- dve (defective proventriculus)
- Eaat2 (Excitatory amino acid transporter 2)
- Egfr (Epidermal growth factor receptor)
- fd102C (forkhead domain 102C)
- ft (fat)
- Fur1 (Furin 1)
- glob1 (globin 1)
- Gr22b (Gustatory receptor 22b)
- Gr22e (Gustatory receptor 22e)
- Gr23a (Gustatory receptor 23a)
- Gr28a (Gustatory receptor 28a)
- Gr28b (Gustatory receptor 28b)
- Gr2a (Gustatory receptor 2a)
- Gr32a (Gustatory receptor 32a)
- Gr43a (Gustatory receptor 43a)
- Gr57a (Gustatory receptor 57a)
- Gr64d (Gustatory receptor 64d)
- Gr64f (Gustatory receptor 64f)
- Gr66a (Gustatory receptor 66a)
- Gr93d (Gustatory receptor 93d)
- gsb (gooseberry)
- gsb-n (gooseberry-neuro)
- Hem (HEM-protein)
- hh (hedgehog)
- IFT46 (Intraflagellar transport 46)
- ImpL2 (Ecdysone-inducible gene L2)
- insc (inscuteable)
- Ir100a (Ionotropic receptor 100a)
- Ir11a (Ionotropic receptor 11a)
- Ir25a (Ionotropic receptor 25a)
- Ir76b (Ionotropic receptor 76b)
- Ir7a (Ionotropic receptor 7a)
- janA (janus A)
- js (jiangshi)
- knk (knickkopf)
- ko (knockout)
- kraken (kraken)
- l(2)00064 (lethal (2) 00064)
- l(2)04884 (lethal (2) 04884)
- l(2)gl (lethal (2) giant larvae)
- l(3)E8-3-54 (lethal (3) E8-3-54)
- lilli (lilliputian)
- Lip1 (Lipase 1)
- Lk (Leucokinin)
- lncRNA:sphinx (long non-coding RNA:sphinx)
- mam (mastermind)
- Msr-110 (Msr-110)
- MsrA (Methionine sulfoxide reductase A)
- mth (methuselah)
- mthl1 (methuselah-like 1)
- mys (myospheroid)
- Np (Notopleural)
- Nrx-IV (Neurexin IV)
- nub (nubbin)
- Obp19c (Odorant-binding protein 19c)
- Obp19d (Odorant-binding protein 19d)
- Obp56b (Odorant-binding protein 56b)
- Obp56e (Odorant-binding protein 56e)
- odd (odd skipped)
- out (outsiders)
- ovo (ovo)
- Pax (Paxillin)
- pbl (pebble)
- Pc (Polycomb)
- pdm2 (POU domain protein 2)
- Pgant3 (Polypeptide N-Acetylgalactosaminyltransferase 3)
- pip (pipe)
- Pkn (Protein kinase N)
- Poxn (Pox neuro)
- pros (prospero)
- Ret (Ret oncogene)
- rho (rhomboid)
- rols (rolling pebbles)
- RtGEF (Rho-type guanine nucleotide exchange factor)
- Sap47 (Synapse-associated protein 47kD)
- sas (stranded at second)
- Scr (Sex combs reduced)
- scro (scarecrow)
- Sdc (Syndecan)
- sens (senseless)
- Ser (Serrate)
- sgg (shaggy)
- sgl (sugarless)
- Sgsh (N-sulfoglucosamine sulfohydrolase)
- Shark (SH2 ankyrin repeat kinase)
- shn (schnurri)
- shot (short stop)
- sktl (skittles)
- Spn88Ea (Serpin 88Ea)
- sqh (spaghetti squash)
- Sry-delta (Serendipity delta)
- St1 (Sulfotransferase 1)
- St4 (Sulfotransferase 4)
- stv (starvin)
- Swip-1 (Swiprosin-1)
- Tg (Transglutaminase)
- tkv (thickveins)
- Tmc (Transmembrane channel-like)
- tok (tolkin)
- Tollo (tollo)
- tsh (teashirt)
- Ttd14 (TRPL translocation defect 14)
- tup (tailup)
- Vsx1 (Visual system homeobox 1)
- y (yellow)

Identifier: FBbt:00005380
Parent terms: is a gut section; part of foregut
Child terms with annotated genes: embryonic/larval pharynx (108); adult pharynx (29); pharyngeal sense organ (41)
